Organism: Homo sapiens
Source: singleCellBase
Tissue: Brain

Markers, PMID 31784728 (2):
KCNC3, KCNC1

Cell type: Potassium channel cells, Brain
Papers: Neuronal impact of patient-specific aberrant NRXN1alpha splicing
